Organism: Mus musculus
Source: Mouse Genome Informatics, Mammalian Phenotype annotations of single-gene genotypes

Genes whose perturbation gives this phenotype (1):
- Chd7 (chromodomain helicase DNA binding protein 7): Chd7<Whi>/Chd7<+> PMID:16207732

Phenotype: decreased palatal rugae number
reduced number of transverse folds (ridges) of the mucosa located on the anterior third part of the secondary (hard) palate of most mammalian species
Identifier: MP:0013767
Synonyms: decreased impressiones rugales number; decreased palatal ridge number; decreased palatine fold number; decreased palatine rugae number; decreased plica palatina transversa number; decreased plica palatinae transversae number
Parent terms: is a abnormal palatal rugae morphology
